GO0005540 hyaluronic acid binding
Homo sapiens, miEAA, miRWalk GO mature

microRNAs (28):
- hsa-miR-30a-5p
- hsa-miR-708-5p
- hsa-miR-608
- hsa-miR-1-3p
- hsa-mir-520c
- hsa-miR-15b-5p
- hsa-miR-98-5p
- hsa-miR-34a-5p
- hsa-miR-26b-5p
- hsa-miR-93-3p
- hsa-miR-330-3p
- hsa-miR-320a-3p
- hsa-miR-192-5p
- hsa-miR-328-3p
- hsa-miR-335-5p
- hsa-miR-106b-5p
- hsa-miR-373-3p
- hsa-miR-744-5p
- hsa-miR-199a-3p
- hsa-miR-21-5p
- hsa-miR-215-5p
- hsa-mir-328
- hsa-miR-216a-5p
- hsa-miR-124-3p
- hsa-miR-133a-3p
- hsa-miR-342-3p
- hsa-miR-520c-3p
- hsa-miR-16-5p
